Organism: Homo sapiens
Source: miEAA, GO Annotations indirect mature

microRNAs (1147):
hsa-let-7a-5p, hsa-let-7b-5p, hsa-let-7c-3p, hsa-let-7c-5p, hsa-let-7d-5p, hsa-let-7e-5p, hsa-let-7f-5p, hsa-let-7g-5p, hsa-let-7i-5p, hsa-miR-1-3p, hsa-miR-101-3p, hsa-miR-103a-3p, hsa-miR-106a-3p, hsa-miR-106a-5p, hsa-miR-106b-5p, hsa-miR-107, hsa-miR-10a-5p, hsa-miR-10b-5p, hsa-miR-1180-3p, hsa-miR-1182, hsa-miR-1184, hsa-miR-1193, hsa-miR-1205, hsa-miR-1206, hsa-miR-1207-3p,
hsa-miR-1207-5p, hsa-miR-122-3p, hsa-miR-122-5p, hsa-miR-1224-3p, hsa-miR-1225-3p, hsa-miR-1225-5p, hsa-miR-1226-3p, hsa-miR-1227-3p, hsa-miR-1229-5p, hsa-miR-122b-5p, hsa-miR-1233-5p, hsa-miR-1234-3p, hsa-miR-1238-5p, hsa-miR-124-3p, hsa-miR-1244, hsa-miR-1245a, hsa-miR-1247-5p, hsa-miR-1249-5p, hsa-miR-1250-3p, hsa-miR-1253, hsa-miR-1256, hsa-miR-125a-3p, hsa-miR-125a-5p, hsa-miR-125b-5p, hsa-miR-126-5p,
hsa-miR-1260a, hsa-miR-1260b, hsa-miR-1265, hsa-miR-1267, hsa-miR-1273h-5p, hsa-miR-1275, hsa-miR-1276, hsa-miR-1277-5p, hsa-miR-1278, hsa-miR-128-3p, hsa-miR-1281, hsa-miR-1284, hsa-miR-1285-3p, hsa-miR-1289, hsa-miR-129-1-3p, hsa-miR-129-2-3p, hsa-miR-129-5p, hsa-miR-1290, hsa-miR-1291, hsa-miR-1292-5p, hsa-miR-1293, hsa-miR-1294, hsa-miR-1295b-5p, hsa-miR-1296-3p, hsa-miR-1297,
hsa-miR-1299, hsa-miR-1301-3p, hsa-miR-1302, hsa-miR-1303, hsa-miR-1304-5p, hsa-miR-1305, hsa-miR-1306-5p, hsa-miR-1307-3p, hsa-miR-130a-3p, hsa-miR-130b-3p, hsa-miR-130b-5p, hsa-miR-132-3p, hsa-miR-1321, hsa-miR-1323, hsa-miR-133a-5p, hsa-miR-1343-3p, hsa-miR-1343-5p, hsa-miR-136-3p, hsa-miR-137-3p, hsa-miR-138-2-3p, hsa-miR-138-5p, hsa-miR-139-5p, hsa-miR-140-3p, hsa-miR-140-5p, hsa-miR-141-5p,
hsa-miR-142-3p, hsa-miR-144-3p, hsa-miR-145-3p, hsa-miR-1468-3p, hsa-miR-146a-5p, hsa-miR-146b-3p, hsa-miR-1470, hsa-miR-147a, hsa-miR-148a-3p, hsa-miR-148a-5p, hsa-miR-148b-3p, hsa-miR-149-3p, hsa-miR-149-5p, hsa-miR-150-5p, hsa-miR-151a-5p, hsa-miR-151b, hsa-miR-152-3p, hsa-miR-153-5p, hsa-miR-155-3p, hsa-miR-155-5p, hsa-miR-15a-3p, hsa-miR-15a-5p, hsa-miR-15b-5p, hsa-miR-16-5p, hsa-miR-17-3p,
hsa-miR-17-5p, hsa-miR-181a-2-3p, hsa-miR-181a-5p, hsa-miR-181b-5p, hsa-miR-181c-3p, hsa-miR-181c-5p, hsa-miR-181d-5p, hsa-miR-182-3p, hsa-miR-182-5p, hsa-miR-1825, hsa-miR-1827, hsa-miR-183-3p, hsa-miR-183-5p, hsa-miR-185-3p, hsa-miR-185-5p, hsa-miR-186-3p, hsa-miR-186-5p, hsa-miR-18a-3p, hsa-miR-18a-5p, hsa-miR-1909-3p, hsa-miR-190a-3p, hsa-miR-190a-5p, hsa-miR-190b-5p, hsa-miR-1910-3p, hsa-miR-1911-3p,
hsa-miR-1912-3p, hsa-miR-1913, hsa-miR-1915-3p, hsa-miR-1915-5p, hsa-miR-192-5p, hsa-miR-193a-3p, hsa-miR-193a-5p, hsa-miR-193b-3p, hsa-miR-193b-5p, hsa-miR-194-3p, hsa-miR-195-5p, hsa-miR-196a-5p, hsa-miR-196b-5p, hsa-miR-197-3p, hsa-miR-1976, hsa-miR-199a-3p, hsa-miR-19a-3p, hsa-miR-19b-3p, hsa-miR-200b-3p, hsa-miR-200c-3p, hsa-miR-200c-5p, hsa-miR-202-3p, hsa-miR-203a-3p, hsa-miR-203a-5p, hsa-miR-203b-3p,
hsa-miR-204-3p, hsa-miR-204-5p, hsa-miR-205-3p, hsa-miR-205-5p, hsa-miR-2052, hsa-miR-206, hsa-miR-208a-5p, hsa-miR-208b-5p, hsa-miR-20a-5p, hsa-miR-20b-3p, hsa-miR-20b-5p, hsa-miR-21-5p, hsa-miR-210-3p, hsa-miR-211-3p, hsa-miR-211-5p, hsa-miR-2110, hsa-miR-2115-3p, hsa-miR-2115-5p, hsa-miR-2117, hsa-miR-212-3p, hsa-miR-212-5p, hsa-miR-214-3p, hsa-miR-215-5p, hsa-miR-216b-3p, hsa-miR-216b-5p,
hsa-miR-218-5p, hsa-miR-219a-2-3p, hsa-miR-221-5p, hsa-miR-222-3p, hsa-miR-223-3p, hsa-miR-223-5p, hsa-miR-224-5p, hsa-miR-2278, hsa-miR-2355-5p, hsa-miR-2392, hsa-miR-23a-3p, hsa-miR-23a-5p, hsa-miR-23b-3p, hsa-miR-23b-5p, hsa-miR-24-1-5p, hsa-miR-24-2-5p, hsa-miR-24-3p, hsa-miR-2467-3p, hsa-miR-2467-5p, hsa-miR-25-3p, hsa-miR-2682-3p, hsa-miR-26a-1-3p, hsa-miR-26a-2-3p, hsa-miR-26a-5p, hsa-miR-26b-5p,
hsa-miR-27a-3p, hsa-miR-27b-3p, hsa-miR-27b-5p, hsa-miR-2909, hsa-miR-296-3p, hsa-miR-29a-3p, hsa-miR-29a-5p, hsa-miR-29b-2-5p, hsa-miR-29b-3p, hsa-miR-301a-3p, hsa-miR-301b-3p, hsa-miR-302a-3p, hsa-miR-302a-5p, hsa-miR-302b-3p, hsa-miR-302c-3p, hsa-miR-302d-3p, hsa-miR-302e, hsa-miR-3065-5p, hsa-miR-3074-3p, hsa-miR-3074-5p, hsa-miR-30a-3p, hsa-miR-30a-5p, hsa-miR-30b-3p, hsa-miR-30b-5p, hsa-miR-30c-1-3p,
hsa-miR-30c-2-3p, hsa-miR-30c-5p, hsa-miR-30d-3p, hsa-miR-30d-5p, hsa-miR-30e-3p, hsa-miR-30e-5p, hsa-miR-31-5p, hsa-miR-3116, hsa-miR-3117-5p, hsa-miR-3120-3p, hsa-miR-3121-3p, hsa-miR-3122, hsa-miR-3123, hsa-miR-3124-3p, hsa-miR-3125, hsa-miR-3127-3p, hsa-miR-3128, hsa-miR-3130-3p, hsa-miR-3130-5p, hsa-miR-3133, hsa-miR-3136-3p, hsa-miR-3137, hsa-miR-3140-3p, hsa-miR-3144-5p, hsa-miR-3147,
hsa-miR-3149, hsa-miR-3150a-3p, hsa-miR-3150b-3p, hsa-miR-3152-3p, hsa-miR-3153, hsa-miR-3154, hsa-miR-3156-5p, hsa-miR-3157-3p, hsa-miR-3157-5p, hsa-miR-3158-5p, hsa-miR-3161, hsa-miR-3163, hsa-miR-3167, hsa-miR-3170, hsa-miR-3173-3p, hsa-miR-3173-5p, hsa-miR-3175, hsa-miR-3177-5p, hsa-miR-3179, hsa-miR-3180-5p, hsa-miR-3182, hsa-miR-3187-3p, hsa-miR-3187-5p, hsa-miR-3188, hsa-miR-3189-3p,
hsa-miR-3189-5p, hsa-miR-3190-5p, hsa-miR-3191-3p, hsa-miR-3192-5p, hsa-miR-3194-3p, hsa-miR-3194-5p, hsa-miR-3198, hsa-miR-32-3p, hsa-miR-32-5p, hsa-miR-3202, hsa-miR-320a-3p, hsa-miR-323a-5p, hsa-miR-324-3p, hsa-miR-324-5p, hsa-miR-325, hsa-miR-328-3p, hsa-miR-329-3p, hsa-miR-331-3p, hsa-miR-331-5p, hsa-miR-335-3p, hsa-miR-335-5p, hsa-miR-338-3p, hsa-miR-339-5p, hsa-miR-33a-3p, hsa-miR-33a-5p,
hsa-miR-33b-5p, hsa-miR-346, hsa-miR-34a-5p, hsa-miR-34b-3p, hsa-miR-34c-3p, hsa-miR-34c-5p, hsa-miR-3529-3p, hsa-miR-3529-5p, hsa-miR-3606-3p, hsa-miR-361-5p, hsa-miR-3612, hsa-miR-3613-3p, hsa-miR-3619-5p, hsa-miR-362-3p, hsa-miR-362-5p, hsa-miR-3622a-3p, hsa-miR-3622b-3p, hsa-miR-363-3p, hsa-miR-363-5p, hsa-miR-3650, hsa-miR-365a-5p, hsa-miR-365b-5p, hsa-miR-3660, hsa-miR-3662, hsa-miR-3663-3p,
hsa-miR-3663-5p, hsa-miR-3666, hsa-miR-3667-3p, hsa-miR-367-3p, hsa-miR-367-5p, hsa-miR-3671, hsa-miR-3672, hsa-miR-3674, hsa-miR-3675-5p, hsa-miR-3679-3p, hsa-miR-3680-3p, hsa-miR-3686, hsa-miR-3688-3p, hsa-miR-3688-5p, hsa-miR-3689a-3p, hsa-miR-3689a-5p, hsa-miR-3689b-3p, hsa-miR-3689b-5p, hsa-miR-3689c, hsa-miR-3689e, hsa-miR-3689f, hsa-miR-369-3p, hsa-miR-3691-3p, hsa-miR-370-3p, hsa-miR-370-5p,
hsa-miR-371a-5p, hsa-miR-371b-3p, hsa-miR-371b-5p, hsa-miR-372-3p, hsa-miR-372-5p, hsa-miR-373-3p, hsa-miR-373-5p, hsa-miR-374a-3p, hsa-miR-374a-5p, hsa-miR-374b-3p, hsa-miR-374b-5p, hsa-miR-374c-5p, hsa-miR-375-3p, hsa-miR-377-3p, hsa-miR-377-5p, hsa-miR-378a-3p, hsa-miR-378a-5p, hsa-miR-378b, hsa-miR-378g, hsa-miR-378j, hsa-miR-379-3p, hsa-miR-379-5p, hsa-miR-380-3p, hsa-miR-382-3p, hsa-miR-382-5p,
hsa-miR-383-3p, hsa-miR-384, hsa-miR-3907, hsa-miR-3911, hsa-miR-3913-3p, hsa-miR-3913-5p, hsa-miR-3916, hsa-miR-3919, hsa-miR-3920, hsa-miR-3925-5p, hsa-miR-3926, hsa-miR-3934-5p, hsa-miR-3942-3p, hsa-miR-3942-5p, hsa-miR-3943, hsa-miR-3944-5p, hsa-miR-3974, hsa-miR-3975, hsa-miR-3977, hsa-miR-3978, hsa-miR-409-5p, hsa-miR-410-3p, hsa-miR-411-3p, hsa-miR-411-5p, hsa-miR-412-3p,
hsa-miR-421, hsa-miR-424-5p, hsa-miR-425-5p, hsa-miR-4252, hsa-miR-4256, hsa-miR-4257, hsa-miR-4261, hsa-miR-4262, hsa-miR-4263, hsa-miR-4268, hsa-miR-4269, hsa-miR-4271, hsa-miR-4272, hsa-miR-4273, hsa-miR-4275, hsa-miR-4276, hsa-miR-4278, hsa-miR-4279, hsa-miR-4280, hsa-miR-4282, hsa-miR-4283, hsa-miR-4284, hsa-miR-429, hsa-miR-4290, hsa-miR-4291,
hsa-miR-4292, hsa-miR-4294, hsa-miR-4295, hsa-miR-4297, hsa-miR-4298, hsa-miR-4300, hsa-miR-4306, hsa-miR-4307, hsa-miR-4308, hsa-miR-4309, hsa-miR-431-3p, hsa-miR-431-5p, hsa-miR-4310, hsa-miR-4314, hsa-miR-4316, hsa-miR-432-5p, hsa-miR-4325, hsa-miR-4328, hsa-miR-433-3p, hsa-miR-4421, hsa-miR-4424, hsa-miR-4425, hsa-miR-4426, hsa-miR-4434, hsa-miR-4435,
hsa-miR-4438, hsa-miR-4443, hsa-miR-4445-3p, hsa-miR-4445-5p, hsa-miR-4446-5p, hsa-miR-4447, hsa-miR-4448, hsa-miR-4450, hsa-miR-4451, hsa-miR-4454, hsa-miR-4458, hsa-miR-4465, hsa-miR-4466, hsa-miR-4469, hsa-miR-4471, hsa-miR-4472, hsa-miR-4474-5p, hsa-miR-4475, hsa-miR-4476, hsa-miR-448, hsa-miR-4480, hsa-miR-4481, hsa-miR-4482-5p, hsa-miR-4483, hsa-miR-4485-5p,
hsa-miR-4486, hsa-miR-4489, hsa-miR-4495, hsa-miR-4496, hsa-miR-4497, hsa-miR-449a, hsa-miR-449b-5p, hsa-miR-4500, hsa-miR-4504, hsa-miR-4506, hsa-miR-450a-1-3p, hsa-miR-450b-3p, hsa-miR-450b-5p, hsa-miR-4510, hsa-miR-4514, hsa-miR-4516, hsa-miR-4519, hsa-miR-451a, hsa-miR-451b, hsa-miR-452-3p, hsa-miR-4524a-3p, hsa-miR-4524a-5p, hsa-miR-4524b-5p, hsa-miR-4525, hsa-miR-4526,
hsa-miR-4530, hsa-miR-4531, hsa-miR-4533, hsa-miR-4534, hsa-miR-4536-5p, hsa-miR-4537, hsa-miR-454-3p, hsa-miR-455-3p, hsa-miR-4633-3p, hsa-miR-4633-5p, hsa-miR-4635, hsa-miR-4638-5p, hsa-miR-4639-5p, hsa-miR-4640-5p, hsa-miR-4641, hsa-miR-4643, hsa-miR-4644, hsa-miR-4645-5p, hsa-miR-4646-5p, hsa-miR-4647, hsa-miR-4648, hsa-miR-4649-3p, hsa-miR-4650-3p, hsa-miR-4651, hsa-miR-4652-3p,
hsa-miR-4652-5p, hsa-miR-4655-3p, hsa-miR-4659a-3p, hsa-miR-4659b-3p, hsa-miR-466, hsa-miR-4660, hsa-miR-4662b, hsa-miR-4665-5p, hsa-miR-4667-3p, hsa-miR-4668-3p, hsa-miR-4668-5p, hsa-miR-4670-3p, hsa-miR-4673, hsa-miR-4676-5p, hsa-miR-4677-3p, hsa-miR-4677-5p, hsa-miR-4678, hsa-miR-4679, hsa-miR-4680-5p, hsa-miR-4684-5p, hsa-miR-4687-5p, hsa-miR-4688, hsa-miR-4689, hsa-miR-4692, hsa-miR-4694-5p,
hsa-miR-4695-3p, hsa-miR-4695-5p, hsa-miR-4696, hsa-miR-4697-3p, hsa-miR-4698, hsa-miR-4701-5p, hsa-miR-4703-3p, hsa-miR-4703-5p, hsa-miR-4705, hsa-miR-4710, hsa-miR-4712-3p, hsa-miR-4713-3p, hsa-miR-4714-3p, hsa-miR-4716-3p, hsa-miR-4716-5p, hsa-miR-4720-3p, hsa-miR-4721, hsa-miR-4722-3p, hsa-miR-4723-5p, hsa-miR-4724-5p, hsa-miR-4725-3p, hsa-miR-4726-3p, hsa-miR-4726-5p, hsa-miR-4727-5p, hsa-miR-4728-5p,
hsa-miR-4731-3p, hsa-miR-4731-5p, hsa-miR-4732-5p, hsa-miR-4733-3p, hsa-miR-4736, hsa-miR-4739, hsa-miR-4740-3p, hsa-miR-4743-3p, hsa-miR-4745-5p, hsa-miR-4746-3p, hsa-miR-4750-3p, hsa-miR-4753-3p, hsa-miR-4753-5p, hsa-miR-4755-3p, hsa-miR-4755-5p, hsa-miR-4756-3p, hsa-miR-4756-5p, hsa-miR-4757-5p, hsa-miR-4758-3p, hsa-miR-4760-3p, hsa-miR-4762-3p, hsa-miR-4763-3p, hsa-miR-4763-5p, hsa-miR-4768-3p, hsa-miR-4768-5p,
hsa-miR-4769-3p, hsa-miR-4772-3p, hsa-miR-4775, hsa-miR-4778-3p, hsa-miR-4779, hsa-miR-4781-3p, hsa-miR-4784, hsa-miR-4786-5p, hsa-miR-4789-3p, hsa-miR-4790-5p, hsa-miR-4793-5p, hsa-miR-4794, hsa-miR-4795-3p, hsa-miR-4796-3p, hsa-miR-4797-5p, hsa-miR-4799-5p, hsa-miR-4801, hsa-miR-4803, hsa-miR-4804-3p, hsa-miR-483-5p, hsa-miR-484, hsa-miR-485-5p, hsa-miR-486-3p, hsa-miR-487a-5p, hsa-miR-487b-5p,
hsa-miR-489-3p, hsa-miR-491-5p, hsa-miR-493-3p, hsa-miR-495-3p, hsa-miR-495-5p, hsa-miR-496, hsa-miR-497-3p, hsa-miR-497-5p, hsa-miR-498-5p, hsa-miR-4999-3p, hsa-miR-499b-5p, hsa-miR-5002-3p, hsa-miR-5003-5p, hsa-miR-5006-3p, hsa-miR-5006-5p, hsa-miR-5007-3p, hsa-miR-5008-5p, hsa-miR-500a-5p, hsa-miR-500b-3p, hsa-miR-500b-5p, hsa-miR-501-5p, hsa-miR-5010-5p, hsa-miR-5011-5p, hsa-miR-502-5p, hsa-miR-503-5p,
hsa-miR-504-3p, hsa-miR-505-5p, hsa-miR-507, hsa-miR-5088-5p, hsa-miR-5089-5p, hsa-miR-5093, hsa-miR-510-3p, hsa-miR-5100, hsa-miR-512-3p, hsa-miR-513a-3p, hsa-miR-513a-5p, hsa-miR-513b-3p, hsa-miR-513c-3p, hsa-miR-516a-3p, hsa-miR-516b-3p, hsa-miR-516b-5p, hsa-miR-5186, hsa-miR-5189-5p, hsa-miR-518a-5p, hsa-miR-518c-5p, hsa-miR-5191, hsa-miR-5192, hsa-miR-519a-3p, hsa-miR-519b-3p, hsa-miR-519c-3p,
hsa-miR-519d-3p, hsa-miR-520a-3p, hsa-miR-520b-3p, hsa-miR-520c-3p, hsa-miR-520d-3p, hsa-miR-520d-5p, hsa-miR-520e-3p, hsa-miR-520g-3p, hsa-miR-520h, hsa-miR-521, hsa-miR-524-5p, hsa-miR-526b-3p, hsa-miR-526b-5p, hsa-miR-527, hsa-miR-532-3p, hsa-miR-539-5p, hsa-miR-541-3p, hsa-miR-541-5p, hsa-miR-543, hsa-miR-544a, hsa-miR-548a-3p, hsa-miR-548a-5p, hsa-miR-548aa, hsa-miR-548ab, hsa-miR-548ad-5p,
hsa-miR-548ae-5p, hsa-miR-548ag, hsa-miR-548ai, hsa-miR-548aj-5p, hsa-miR-548ak, hsa-miR-548al, hsa-miR-548am-5p, hsa-miR-548ao-5p, hsa-miR-548ap-3p, hsa-miR-548ap-5p, hsa-miR-548aq-5p, hsa-miR-548ar-3p, hsa-miR-548ar-5p, hsa-miR-548as-3p, hsa-miR-548as-5p, hsa-miR-548at-5p, hsa-miR-548au-5p, hsa-miR-548av-5p, hsa-miR-548aw, hsa-miR-548ax, hsa-miR-548ay-5p, hsa-miR-548az-3p, hsa-miR-548az-5p, hsa-miR-548b-5p, hsa-miR-548ba,
hsa-miR-548bb-5p, hsa-miR-548c-3p, hsa-miR-548c-5p, hsa-miR-548d-5p, hsa-miR-548e-3p, hsa-miR-548e-5p, hsa-miR-548f-3p, hsa-miR-548f-5p, hsa-miR-548g-5p, hsa-miR-548h-5p, hsa-miR-548i, hsa-miR-548j-5p, hsa-miR-548k, hsa-miR-548l, hsa-miR-548o-3p, hsa-miR-548o-5p, hsa-miR-548s, hsa-miR-548t-3p, hsa-miR-548t-5p, hsa-miR-548u, hsa-miR-548w, hsa-miR-548x-5p, hsa-miR-548y, hsa-miR-549a-3p, hsa-miR-550a-3p,
hsa-miR-552-3p, hsa-miR-555, hsa-miR-557, hsa-miR-5571-5p, hsa-miR-5579-3p, hsa-miR-5580-5p, hsa-miR-5581-3p, hsa-miR-5581-5p, hsa-miR-5582-3p, hsa-miR-5585-3p, hsa-miR-5586-5p, hsa-miR-5589-5p, hsa-miR-559, hsa-miR-5590-5p, hsa-miR-5591-5p, hsa-miR-561-3p, hsa-miR-561-5p, hsa-miR-567, hsa-miR-5680, hsa-miR-5681a, hsa-miR-5688, hsa-miR-5689, hsa-miR-5690, hsa-miR-5691, hsa-miR-5692a,
hsa-miR-5692b, hsa-miR-5692c, hsa-miR-5693, hsa-miR-5694, hsa-miR-5696, hsa-miR-5698, hsa-miR-5699-3p, hsa-miR-5699-5p, hsa-miR-570-5p, hsa-miR-5700, hsa-miR-5703, hsa-miR-574-5p, hsa-miR-575, hsa-miR-576-3p, hsa-miR-576-5p, hsa-miR-577, hsa-miR-579-3p, hsa-miR-580-3p, hsa-miR-580-5p, hsa-miR-582-5p, hsa-miR-586, hsa-miR-587, hsa-miR-588, hsa-miR-590-3p, hsa-miR-593-5p,
hsa-miR-596, hsa-miR-599, hsa-miR-600, hsa-miR-603, hsa-miR-6069, hsa-miR-607, hsa-miR-6074, hsa-miR-6075, hsa-miR-6076, hsa-miR-6077, hsa-miR-6079, hsa-miR-608, hsa-miR-6083, hsa-miR-6086, hsa-miR-6089, hsa-miR-6090, hsa-miR-612, hsa-miR-6124, hsa-miR-6127, hsa-miR-6128, hsa-miR-6129, hsa-miR-613, hsa-miR-6130, hsa-miR-6131, hsa-miR-6133,
hsa-miR-6134, hsa-miR-615-3p, hsa-miR-615-5p, hsa-miR-616-5p, hsa-miR-618, hsa-miR-619-3p, hsa-miR-619-5p, hsa-miR-622, hsa-miR-623, hsa-miR-624-3p, hsa-miR-624-5p, hsa-miR-625-5p, hsa-miR-626, hsa-miR-627-3p, hsa-miR-629-5p, hsa-miR-630, hsa-miR-634, hsa-miR-638, hsa-miR-640, hsa-miR-642b-5p, hsa-miR-644a, hsa-miR-646, hsa-miR-647, hsa-miR-6499-3p, hsa-miR-650,
hsa-miR-6500-3p, hsa-miR-6500-5p, hsa-miR-6504-3p, hsa-miR-6506-5p, hsa-miR-6508-3p, hsa-miR-6509-3p, hsa-miR-6510-5p, hsa-miR-6511a-5p, hsa-miR-6511b-5p, hsa-miR-6512-3p, hsa-miR-6513-3p, hsa-miR-6513-5p, hsa-miR-6514-5p, hsa-miR-6516-5p, hsa-miR-653-5p, hsa-miR-654-3p, hsa-miR-655-3p, hsa-miR-655-5p, hsa-miR-656-3p, hsa-miR-660-3p, hsa-miR-661, hsa-miR-664a-3p, hsa-miR-664a-5p, hsa-miR-664b-3p, hsa-miR-665,
hsa-miR-668-3p, hsa-miR-670-5p, hsa-miR-6715a-3p, hsa-miR-6715b-5p, hsa-miR-6716-5p, hsa-miR-6719-3p, hsa-miR-6720-5p, hsa-miR-6721-5p, hsa-miR-6722-3p, hsa-miR-6726-5p, hsa-miR-6727-3p, hsa-miR-6728-5p, hsa-miR-6729-3p, hsa-miR-6730-3p, hsa-miR-6730-5p, hsa-miR-6731-3p, hsa-miR-6731-5p, hsa-miR-6732-3p, hsa-miR-6732-5p, hsa-miR-6733-3p, hsa-miR-6733-5p, hsa-miR-6734-3p, hsa-miR-6736-3p, hsa-miR-6739-3p, hsa-miR-6739-5p,
hsa-miR-6741-3p, hsa-miR-6742-3p, hsa-miR-6743-5p, hsa-miR-6744-3p, hsa-miR-6745, hsa-miR-6747-3p, hsa-miR-6748-5p, hsa-miR-675-5p, hsa-miR-6750-5p, hsa-miR-6752-5p, hsa-miR-6755-3p, hsa-miR-6756-3p, hsa-miR-6756-5p, hsa-miR-6757-3p, hsa-miR-6758-5p, hsa-miR-6759-3p, hsa-miR-676-5p, hsa-miR-6763-5p, hsa-miR-6764-5p, hsa-miR-6765-5p, hsa-miR-6766-5p, hsa-miR-6768-3p, hsa-miR-6770-5p, hsa-miR-6771-3p, hsa-miR-6772-3p,
hsa-miR-6775-3p, hsa-miR-6776-3p, hsa-miR-6778-3p, hsa-miR-6778-5p, hsa-miR-6779-3p, hsa-miR-6779-5p, hsa-miR-6780a-5p, hsa-miR-6780b-5p, hsa-miR-6781-3p, hsa-miR-6782-5p, hsa-miR-6783-3p, hsa-miR-6783-5p, hsa-miR-6785-5p, hsa-miR-6787-3p, hsa-miR-6788-5p, hsa-miR-6789-5p, hsa-miR-6790-3p, hsa-miR-6791-3p, hsa-miR-6791-5p, hsa-miR-6793-3p, hsa-miR-6794-5p, hsa-miR-6795-5p, hsa-miR-6796-3p, hsa-miR-6797-3p, hsa-miR-6797-5p,
hsa-miR-6798-3p, hsa-miR-6798-5p, hsa-miR-6799-3p, hsa-miR-6799-5p, hsa-miR-6800-3p, hsa-miR-6800-5p, hsa-miR-6801-3p, hsa-miR-6802-5p, hsa-miR-6803-3p, hsa-miR-6804-5p, hsa-miR-6805-3p, hsa-miR-6807-5p, hsa-miR-6809-3p, hsa-miR-6809-5p, hsa-miR-6810-3p, hsa-miR-6810-5p, hsa-miR-6811-5p, hsa-miR-6813-3p, hsa-miR-6814-5p, hsa-miR-6817-5p, hsa-miR-6819-3p, hsa-miR-6821-3p, hsa-miR-6822-5p, hsa-miR-6823-5p, hsa-miR-6824-5p,
hsa-miR-6825-5p, hsa-miR-6826-3p, hsa-miR-6827-5p, hsa-miR-6829-3p, hsa-miR-6830-5p, hsa-miR-6832-3p, hsa-miR-6832-5p, hsa-miR-6833-3p, hsa-miR-6835-3p, hsa-miR-6836-3p, hsa-miR-6838-5p, hsa-miR-6839-3p, hsa-miR-6839-5p, hsa-miR-6840-3p, hsa-miR-6841-3p, hsa-miR-6842-3p, hsa-miR-6842-5p, hsa-miR-6843-3p, hsa-miR-6846-3p, hsa-miR-6847-5p, hsa-miR-6848-3p, hsa-miR-6849-3p, hsa-miR-6852-5p, hsa-miR-6855-5p, hsa-miR-6856-5p,
hsa-miR-6857-5p, hsa-miR-6858-5p, hsa-miR-6859-3p, hsa-miR-6859-5p, hsa-miR-6860, hsa-miR-6864-3p, hsa-miR-6867-5p, hsa-miR-6868-3p, hsa-miR-6868-5p, hsa-miR-6869-5p, hsa-miR-6870-5p, hsa-miR-6872-3p, hsa-miR-6873-5p, hsa-miR-6874-5p, hsa-miR-6875-3p, hsa-miR-6876-3p, hsa-miR-6876-5p, hsa-miR-6877-3p, hsa-miR-6878-3p, hsa-miR-6878-5p, hsa-miR-6880-5p, hsa-miR-6883-5p, hsa-miR-6884-3p, hsa-miR-6884-5p, hsa-miR-6887-5p,
hsa-miR-6890-3p, hsa-miR-6890-5p, hsa-miR-6891-5p, hsa-miR-6893-3p, hsa-miR-6895-5p, hsa-miR-7-1-3p, hsa-miR-7-2-3p, hsa-miR-7-5p, hsa-miR-708-5p, hsa-miR-7106-3p, hsa-miR-7106-5p, hsa-miR-7107-5p, hsa-miR-7110-5p, hsa-miR-7111-5p, hsa-miR-7113-3p, hsa-miR-7150, hsa-miR-7151-3p, hsa-miR-7152-5p, hsa-miR-7154-5p, hsa-miR-7155-3p, hsa-miR-7156-5p, hsa-miR-7157-5p, hsa-miR-7158-3p, hsa-miR-7159-5p, hsa-miR-7161-3p,
hsa-miR-7161-5p, hsa-miR-7162-5p, hsa-miR-744-3p, hsa-miR-744-5p, hsa-miR-759, hsa-miR-760, hsa-miR-761, hsa-miR-764, hsa-miR-765, hsa-miR-766-5p, hsa-miR-769-3p, hsa-miR-770-5p, hsa-miR-7703, hsa-miR-7845-5p, hsa-miR-7847-3p, hsa-miR-7848-3p, hsa-miR-7851-3p, hsa-miR-7854-3p, hsa-miR-7855-5p, hsa-miR-7976, hsa-miR-7977, hsa-miR-7978, hsa-miR-8054, hsa-miR-8055, hsa-miR-8059,
hsa-miR-8060, hsa-miR-8062, hsa-miR-8063, hsa-miR-8065, hsa-miR-8066, hsa-miR-8068, hsa-miR-8070, hsa-miR-8073, hsa-miR-8076, hsa-miR-8078, hsa-miR-8079, hsa-miR-8081, hsa-miR-8082, hsa-miR-8085, hsa-miR-8087, hsa-miR-8088, hsa-miR-8485, hsa-miR-873-3p, hsa-miR-874-3p, hsa-miR-874-5p, hsa-miR-875-3p, hsa-miR-876-3p, hsa-miR-876-5p, hsa-miR-877-3p, hsa-miR-877-5p,
hsa-miR-885-3p, hsa-miR-887-5p, hsa-miR-888-5p, hsa-miR-889-3p, hsa-miR-889-5p, hsa-miR-891a-3p, hsa-miR-892b, hsa-miR-892c-5p, hsa-miR-9-5p, hsa-miR-920, hsa-miR-922, hsa-miR-92a-1-5p, hsa-miR-92a-2-5p, hsa-miR-92a-3p, hsa-miR-92b-3p, hsa-miR-93-3p, hsa-miR-93-5p, hsa-miR-939-3p, hsa-miR-939-5p, hsa-miR-944, hsa-miR-95-5p, hsa-miR-98-5p

microRNA set: regulation of protein localization (GO:0032880)
